Organism: Homo sapiens
Source: Enrichr library PFOCR Pathways 2023
Set type: genes read from a pathway figure of a published paper
Resource: https://pfocr.wikipathways.org/

Genes (9):
NEDD4, RNF6, SKP2, TRAF6, UBA1, UBA6, UBE2B, UBE2D2, UBE2D2A

Set: PMC4394435 F1
Study: PMC4394435
